ectoderm and mesoderm interaction (GO:0007499)
Drosophila melanogaster, FlyEnrichr library GO Biological Process GeneRIF Predicted zscore

Set type: genes predicted for the term from their co-expression with genes already linked to it

Genes (49):
- Antp (Antennapedia)
- bou (boudin)
- Btk (Bruton tyrosine kinase)
- ci (cubitus interruptus)
- comm (commissureless)
- CtBP (C-terminal Binding Protein)
- dally (division abnormally delayed)
- Dg (Dystroglycan)
- Delta (delta)
- Dlish (Dachs ligand with SH3s)
- Doc3 (Dorsocross3)
- drl (derailed)
- emc (extra macrochaetae)
- en (engrailed)
- fj (four-jointed)
- Fpps (Farnesyl pyrophosphate synthase)
- fra (frazzled)
- fz (frizzled)
- fz2 (frizzled 2)
- grn (grain)
- hid (head involution defective)
- hth (homothorax)
- Inx2 (Innexin 2)
- Inx3 (Innexin 3)
- mirr (mirror)
- Mkp3 (Mitogen-activated protein kinase phosphatase 3)
- N (Notch)
- nkd (naked cuticle)
- nmo (nemo)
- noc (no ocelli)
- Notum (notum)
- Nrg (Neuroglian)
- ogre (optic ganglion reduced)
- Psi (P-element somatic inhibitor)
- ptc (patched)
- Rac2 (Rac2)
- robo2 (roundabout 2)
- S (Star)
- sd (scalloped)
- su(f) (suppressor of forked)
- T48 (Transcript 48)
- tara (taranis)
- TBPH (TAR DNA-binding protein-43 homolog)
- Tollo (tollo)
- Traf4 (TNF-receptor-associated factor 4)
- trn (tartan)
- vn (vein)
- wg (wingless)
- Wnt4 (Wnt oncogene analog 4)
